nephrotic syndrome type 1
Mus musculus, Alliance of Genome Resources disease annotations

A familial nephrotic syndrome characterized by prenatal onset of massive proteinuria followed by steroid resistant renal disease that has material basis in homozygous or compound heterozygous mutation in the NPHS1 gene on chromosome 19q13.

Identifier: DOID:0080390
Synonyms: congenital nephrosis 1, Finnish type; Congenital nephrotic syndrome 1; Congenital nephrotic syndrome, Finnish type; Finnish congenital nephrosis; Finnish congenital nephrotic syndrome; idiopathic nephrotic syndrome
Parent terms: is a autosomal recessive disease; is a familial nephrotic syndrome
Evidence codes: IEA electronic annotation

Associated genes (2):
- Nphs1 (nephrosis 1, nephrin): implicated via orthology, IEA based on NPHS1 (Hsa), hbs (Dme), nphs1 (Dre), sns (Dme)
- Ccl11 (C-C motif chemokine ligand 11): marker via orthology, IEA based on CCL11 (Hsa)
